microRNA set: hair follicle cell proliferation (GO:0071335)
Species: Mus musculus
Database: miEAA, GO Annotations indirect mature

microRNAs (13):
- mmu-miR-410-3p
- mmu-miR-466q
- mmu-miR-344e-3p
- mmu-miR-136-5p
- mmu-miR-31-5p
- mmu-miR-5126
- mmu-miR-1949
- mmu-miR-181a-5p
- mmu-miR-124-3p
- mmu-miR-139-5p
- mmu-miR-124-5p
- mmu-miR-541-5p
- mmu-miR-344d-3p
